Organism: Homo sapiens
Source: miEAA, GO Annotations indirect mature

microRNAs (96):
- hsa-let-7b-5p
- hsa-miR-101-3p
- hsa-miR-1200
- hsa-miR-124-3p
- hsa-miR-1257
- hsa-miR-1271-3p
- hsa-miR-1273h-5p
- hsa-miR-1285-3p
- hsa-miR-144-3p
- hsa-miR-149-3p
- hsa-miR-155-5p
- hsa-miR-15b-3p
- hsa-miR-1827
- hsa-miR-1910-3p
- hsa-miR-1976
- hsa-miR-219b-3p
- hsa-miR-2467-3p
- hsa-miR-26b-5p
- hsa-miR-302f
- hsa-miR-30b-3p
- hsa-miR-3166
- hsa-miR-3174
- hsa-miR-3187-5p
- hsa-miR-3192-5p
- hsa-miR-340-3p
- hsa-miR-3612
- hsa-miR-3689a-3p
- hsa-miR-3689b-3p
- hsa-miR-3689c
- hsa-miR-3714
- hsa-miR-377-5p
- hsa-miR-378a-3p
- hsa-miR-3910
- hsa-miR-3945
- hsa-miR-4253
- hsa-miR-4257
- hsa-miR-4279
- hsa-miR-4311
- hsa-miR-4324
- hsa-miR-4326
- hsa-miR-455-3p
- hsa-miR-455-5p
- hsa-miR-4684-5p
- hsa-miR-4722-3p
- hsa-miR-4728-5p
- hsa-miR-4764-5p
- hsa-miR-4785
- hsa-miR-4790-3p
- hsa-miR-486-5p
- hsa-miR-490-3p
- hsa-miR-498-5p
- hsa-miR-506-3p
- hsa-miR-5186
- hsa-miR-5187-5p
- hsa-miR-5189-5p
- hsa-miR-544b
- hsa-miR-548an
- hsa-miR-548c-3p
- hsa-miR-550a-3-5p
- hsa-miR-550a-5p
- hsa-miR-550b-2-5p
- hsa-miR-5582-5p
- hsa-miR-568
- hsa-miR-582-5p
- hsa-miR-6086
- hsa-miR-612
- hsa-miR-615-3p
- hsa-miR-6499-3p
- hsa-miR-650
- hsa-miR-6511a-5p
- hsa-miR-6516-5p
- hsa-miR-660-3p
- hsa-miR-6721-5p
- hsa-miR-6727-3p
- hsa-miR-6728-5p
- hsa-miR-6747-3p
- hsa-miR-6779-5p
- hsa-miR-6780a-5p
- hsa-miR-6785-5p
- hsa-miR-6791-3p
- hsa-miR-6799-5p
- hsa-miR-6808-5p
- hsa-miR-6827-3p
- hsa-miR-6829-3p
- hsa-miR-6836-3p
- hsa-miR-6860
- hsa-miR-6862-5p
- hsa-miR-6869-5p
- hsa-miR-6883-5p
- hsa-miR-6893-5p
- hsa-miR-7106-5p
- hsa-miR-7152-5p
- hsa-miR-7161-3p
- hsa-miR-7851-3p
- hsa-miR-873-5p
- hsa-miR-940

microRNA set: propionyl-CoA carboxylase activity (GO:0004658)
